Transcription factor: EVX1 (even-skipped homeobox 1)
Species: Homo sapiens
Database: ChEA3 tissue library, pancreas
Content: genes co-expressed with the factor in samples of this tissue

Co-expressed genes (300):
ZIC4, ADAMTS7P1, CT476828.20, GOLGA8F, BX004987.1, CICP13, RP11-726G1.1, CT476828.21, CT476828.5, UROC1, CHAT, LRTM2, OTOG, TBC1D28, TBC1D29P, USP17L2, LMAN1L, USP17L23, AC105342.1, RP11-822E23.6, PRDM13, CH507-254M2.6, FGF13, DNM1P34, SRRM4,
SHANK1, RP11-432M8.5, DUX4L34, KCNT1, FAM90A2P, DLGAP2, SLCO1A2, NTRK3, ROCK1P1, GTF2IP13, CDH8, COL20A1, ADAMTS7P3, GADL1, KLRD1, MYO5BP3, KYNU, ANTXRL, REXO1L1P, RP13-580B18.2, EPS15P1, SLC6A10P, DNAH11, CDH16, RP11-546B8.6,
TPCN2, CICP24, SPATA31E1, PCDHA4, CYB5R5, USP6, TTC34, CETN1, CAPS2, DUX4L17, AC008132.13, TPH2, SLC14A2, AC009299.4, PABPC1P12, ZAN, KIAA2012, MTRFR, RP11-10O17.1, SLC22A25, RP11-775L16.1, KLF8, TBC1D3P5, SPATA31D4, RP11-432M8.15,
PLA2G2F, CCDC125, ERVW-1, RP11-104C4.2, CCDC144NL, SPATA31E2P, DUX4L26, FRMPD2, USP17L15, ACSM5P1, SLC7A15P, SUCLG2P4, CHRNA4, CACNB4, RP11-395L14.13, AE000660.4, TTC24, MYORG, PATE4, LILRB5, DUX4, ABCD1P2, AKR1B15, KRT17P4, ABCB10P1,
DNM1P51, SLC22A20P, WTIP, LRRTM4, SPATA31A3, RDH16, APOL4, AC008072.1, OR10U1P, MRPS5, RILPL2, SPPL2C, MED9, ZC3H11D, ARL10, C4BPB, RAX, RP11-12A20.6, ADH4, NEGR1, RGR, MAB21L4, KLK3, SLC29A4P2, MOXD2P,
POTEC, DNAJB8, CFAP92, AZGP1P1, ABCG4, KCNV1, CHP2, CICP20, MYO15A, RP11-402K9.1, RP5-1000K24.2, REXO1L6P, CECR7, TOGARAM2, AMDHD1, KRT71, HTRA4, CICP11, ACOT11, OR11A1, SNRPCP18, CHRNA7, TCP10L3, CICP8, BCRP2,
ANKLE1, OR7E94P, OR9G3P, CLEC18A, ZNF200, BCRP3, ZNF562, OR2W5, RP11-347H15.1, DUX4L45, DMRTC2, AL023806.1, ZNF646P1, ZNF445, TEKTL1, USP17L7, RP3-359N14.1, GOT1L1, KCNB1, RP5-1063M23.3, HLA-L, KIR3DX1, SLC2A5, CFAP69, POU2AF1,
FEM1AP3, C12orf60, GRIN2B, USP17L9P, RP11-548K12.5, RP11-69H7.2, PPP1R26P3, HNRNPA1P54, CASP10, OR5D15P, FRG2LP, LINC02898, OR4D6, SCN4A, STK33, MS4A4E, C16orf78, BBS5, KLHL33, GOSR1, GALR1, TEX9, CYP4A11, KNCN, SFTPB,
SLC24A4, ALG11, RP11-124L9.2, GOLGA8R, MED15P7, GJA8, RP11-536C10.21, OLA1P3, NEFHP1, FAM166AP5, MROH4P, IGFL4, ARL17A, ANKRD20A19P, SHISA9, SIGLEC21P, ZNF670-ZNF695, CYP2E1, CYB5R4, HELB, INO80C, R3HDM2P1, TUBB8, RIMBP3, TMC2,
PATE2, CSPG4P12, SHC4, RP11-989E6.11, ABCA9, RP11-169L17.3, FOXD4L5, KRT42P, WDPCP, DUX4L19, TTC7B, FAM90A24, POM121L3P, RP11-73B2.3, SLC22A12, ACSM2A, NOBOX, SMG1P7, MGAT4C, FTO, SMAD2, ABCA13, PRAMENP, UBQLN3, BPIFA3,
CES3, PRAMEF18, CLUHP5, C2CD3, LPA, DUX4L16, AC136616.1, DUX4L46, FP325317.1, SRCIN1, FOXN4, TBC1D3P2, SSPOP, KCNA1, ZNF519, RASEF, RP11-74M13.4, RP11-452D2.2, RP11-1109M24.15, CSPG4P10, PCARE, CLEC18C, SLC27A5, CLN5, CCDC27,
AQP7, DMRTB1, LECT2, MYOM3, PRDM7, SPATA31A7, GRM6, RP11-296C13.1, ACTL7B, CTCFL, MCF2L2, FRMD1, CACNA1S, NUP210P1, KRT28, DNAAF4, MYH13, OTOL1, CYP11B2, CLCNKB, PCSK5, ACBD7, GSTM2, OR9G1, RP11-307A17.2
